# primary neuron

Organism: Danio rerio
Source: ZFIN single-gene phenotypes, by affected structure or process
Aspect: zebrafish anatomy

Genes whose perturbation gives this phenotype (5):
- btbd6a (BTB domain containing 6a): (decreased amount) WT + MO1-btbd6a + MO2-btbd6a ZDB-PUB-100311-1
- pou5f3 (POU domain, class 5, transcription factor 3): (axon fasciculation) pou5f3<hi349Tg/hi349Tg> ZDB-PUB-040916-2
- neurog1 (neurogenin 1): (decreased amount) WT + MO5-neurog1 ZDB-PUB-100311-1
- mib1 (MIB E3 ubiquitin protein ligase 1): (increased amount) mib1<m132/m132> (AB) ZDB-PUB-970210-14; (axon fasciculation) mib1<ta52b/ta52b> ZDB-PUB-040916-2; (increased amount) mib1<m178/m178> (AB) ZDB-PUB-970210-14
- scrt2 (scratch family zinc finger 2): (proliferative) in1Tg; knu3Tg + MO2-scrt2 ZDB-PUB-130408-9; (proliferative) WT + MO2-scrt2 ZDB-PUB-130408-9; (proliferative) knu3Tg + MO2-scrt2 ZDB-PUB-130408-9

Further genes annotated to more specific terms (113):
- sema4c (sema domain, immunoglobulin domain (Ig), transmembrane domain (TM) and short cytoplasmic domain, (semaphorin) 4C)
- igf1ra (insulin like growth factor 1a receptor)
- asah1b (N-acylsphingosine amidohydrolase 1b)
- mfn2 (mitofusin 2)
- gan (gigaxonin)
- dpysl2b (dihydropyrimidinase like 2b)
- col15a1b (collagen, type XV, alpha 1b)
- lpin1a (lipin 1a)
- mir206-2 (microRNA 206-2)
- chodl (chondrolectin)
- mgat1b (alpha-1,3-mannosyl-glycoprotein 2-beta-N-acetylglucosaminyltransferase b)
- dre-mir-22a (microRNA 22a)
- fbxo5 (F-box protein 5)
- disc1 (DISC1 scaffold protein)
- nrxn2a (neurexin 2a)
- tbc1d23 (TBC1 domain family, member 23)
- ppp1r12a (protein phosphatase 1, regulatory subunit 12A)
- plod3 (procollagen-lysine, 2-oxoglutarate 5-dioxygenase 3)
- kif15 (kinesin family member 15)
- ccndx (cyclin Dx)
- col15a1a (collagen, type XV, alpha 1a)
- mecp2 (methyl CpG binding protein 2)
- fignl1 (fidgetin like 1)
- dcc (DCC netrin 1 receptor)
- vwa1 (von Willebrand factor A domain containing 1)
- smo (smoothened, frizzled class receptor)
- pnx (posterior neuron-specific homeobox)
- ncaldb (neurocalcin delta b)
- neo1a (neogenin 1a)
- epas1b (endothelial PAS domain protein 1b)
- racgap1 (Rac GTPase activating protein 1)
- plxna3 (plexin A3)
- tardbpb (TAR DNA binding protein b)
- tot
- igf1rb (insulin like growth factor 1b receptor)
- loxa (lysyl oxidase a)
- met (MET proto-oncogene, receptor tyrosine kinase)
- disp1 (dispatched RND transporter family member 1)
- nkx6-1 (NK6 homeobox 1)
- lamc3 (laminin subunit gamma 3)
- epb41l3a (erythrocyte membrane protein band 4.1 like 3a)
- nckap1 (NCK-associated protein 1)
- plxnb1b (plexin b1b)
- dnm1a (dynamin 1a)
- pitpnaa (phosphatidylinositol transfer protein, alpha a)
- appb (amyloid beta precursor protein b)
- prdm14 (PR domain containing 14)
- myf6 (myogenic factor 6)
- sdc4 (syndecan 4)
- pld1a (phospholipase D1a)
- mnx2b (motor neuron and pancreas homeobox 2b)
- sox2 (SRY-box transcription factor 2)
- gli1 (GLI family zinc finger 1)
- tpcn2 (two pore segment channel 2)
- notch1a (notch receptor 1a)
- scgn (secretagogin, EF-hand calcium binding protein)
- gmppb (GDP-mannose pyrophosphorylase B)
- gata3 (GATA binding protein 3)
- musk (muscle, skeletal, receptor tyrosine kinase)
- stk11 (serine/threonine kinase 11)
- rab11bb (RAB11B, member RAS oncogene family, b)
- fus (FUS DNA/RNA binding protein)
- isl2a (ISL LIM homeobox 2a)
- nkx6-2 (NK6 homeobox 2)
- noto (notochord homeobox)
- psenen (presenilin enhancer, gamma-secretase subunit)
- chp1 (calcineurin like EF-hand protein 1)
- scn8aa (sodium channel, voltage gated, type VIII, alpha subunit a)
- foxc1a (forkhead box C1a)
- atl1 (atlastin GTPase 1)
- smn1 (survival of motor neuron 1, telomeric)
- snx27a (sorting nexin 27a)
- inab (internexin neuronal intermediate filament protein, alpha b)
- sema5a (sema domain, seven thrombospondin repeats (type 1 and type 1-like), transmembrane domain (TM) and short cytoplasmic domain, (semaphorin) 5A)
- insm1a (INSM transcriptional repressor 1a)
- stim1a (stromal interaction molecule 1a)
- rgs4 (regulator of G protein signaling 4)
- grna (granulin a)
- kars1 (lysyl-tRNA synthetase 1)
- tal1 (T-cell acute lymphocytic leukemia 1)
- snx27b (sorting nexin 27b)
- wnt11 (wingless-type MMTV integration site family, member 11)
- snap25a (synaptosome associated protein 25a)
- syn2b (synapsin IIb)
- l1camb (L1 cell adhesion molecule, paralog b)
- rnf213a (ring finger protein 213a)
- nrp1a (neuropilin 1a)
- spast (spastin)
- zfyve27 (zinc finger, FYVE domain containing 27)
- gars1 (glycyl-tRNA synthetase 1)
- las1l (LAS1 like ribosome biogenesis factor)
- hmgn1b (high mobility group nucleosome binding domain 1b)
- dctn1a (dynactin subunit 1a)
- gli2a (GLI family zinc finger 2a)
- slc1a2b (solute carrier family 1 member 2b)
- col19a1 (collagen, type XIX, alpha 1)
- rest (RE1-silencing transcription factor)
- thsd7aa (thrombospondin, type I, domain containing 7Aa)
- rapsn (receptor-associated protein of the synapse, 43kD)
- notum2 (notum pectinacetylesterase 2)
- pcdh18b (protocadherin 18b)
- tbx6 (T-box transcription factor 6)
- hnrnpr (heterogeneous nuclear ribonucleoprotein R)
- isl1a (ISL LIM homeobox 1a)
- nexmifa (neurite extension and migration factor a)
- usp48 (ubiquitin specific peptidase 48)
- fmr1 (fragile X messenger ribonucleoprotein 1)
- sema6ca (sema domain, transmembrane domain (TM), and cytoplasmic domain, (semaphorin) 6Ca)
- agrn (agrin)
- ntn1a (netrin 1a)
- nop56 (NOP56 ribonucleoprotein homolog)
- pgk1 (phosphoglycerate kinase 1)
- serpine1 (serpin peptidase inhibitor, clade E (nexin, plasminogen activator inhibitor type 1), member 1)

Identifier: ZFA:0009242
Parent terms: is a neuron; part of neuroectoderm
Child terms with annotated genes: primary motor neuron (113)
